Compounds and their targets, DrugCentral
Organism: Mus musculus
Each line gives the genes, then the name.

Slc5a1 (inhibitor; pIC50 5.86; transporter); Slc5a2 (inhibitor; pIC50 8.25; transporter) -> ipragliflozin
Slc5a7 (pIC50 5.8; transporter) -> choline
Slc5a7 (pKi 4.25; transporter) -> deanol
Slc5a7 (pKi 4.49; transporter) -> cetylpyridinium
Slc5a7 (pKi 6.17; transporter) -> Choline C-11
Slc6a1 (pIC50 5.14; transporter); Slc6a11 (pIC50 5.09; transporter); Slc6a13 (pIC50 4.56; transporter) -> aminobutyric acid
Slc6a1 (pKi 7.41; transporter); Slc6a12 (pIC50 6.74; transporter) -> tiagabine
Slc6a2 (pIC50 6.05; transporter); Slc6a4 (pIC50 7.15; transporter); Kcnj6 (blocker; pIC50 4.4; ion channel) -> clomipramine
Slc6a2 (pIC50 6; transporter); Slc6a4 (pIC50 4.35; transporter) -> amfetamine
Slc6a3 (pIC50 6.7; transporter) -> cocaine
Slc6a3 (pIC50 7.89; transporter) -> mazindol
Slc6a3 (pKi 7.97; transporter); Slc6a2 (pKi 7.07; transporter); Kcnj6 (gating inhibitor; pIC50 4.8; ion channel) -> fluoxetine
Slc6a3 (pKi 8.04; transporter); Slc6a2 (pKi 6.92; transporter) -> femoxetine
Slc6a3 (pKi 8.54; transporter) -> citalopram
Slc6a3 (pKi 9.36; transporter); Slc6a2 (pKi 7.7; transporter) -> paroxetine
Smo (pIC50 8.3; gpcr) -> glasdegib
Sstr2 (agonist; pKi 9.1; gpcr); Sstr3 (agonist; pIC50 8.2; gpcr) -> lanreotide
Sstr2 (pIC50 9.55; gpcr); Sstr3 (pIC50 8.52; gpcr); Sstr5 (agonist; pKi 9.9; gpcr) -> octreotide
Stk3 (pKd 6.8; kinase); Ulk3 (pKd 6.96; kinase) -> sunitinib
Stk3 (pKd 7.05; kinase) -> ruboxistaurin
Taar1 (agonist; pEC50 5.8; gpcr) -> octopamine
Taar1 (agonist; pEC50 7.1; gpcr) -> tyramine
Taar1 (pEC50 5.27; gpcr) -> proguanil
Taar1 (pEC50 6.07; gpcr) -> levmetamfetamine
Taar1 (pEC50 7.15; gpcr) -> methamphetamine
Taar1 (pEC50 7.19; gpcr) -> levamfetamine
Taar1 (pEC50 8.7; gpcr) -> dexamfetamine
Tbxa2r (antagonist; pKi 9.2; gpcr) -> domitroban
Tmem173 (pKd 5.48; unclassified) -> cridanimod
Top1 (pIC50 4.7; enzyme) -> topotecan
Trhr (antagonist; pKi 4.7; gpcr) -> chlordiazepoxide
Trhr (pKi 8; gpcr); TRH-R2 (pIC50 8.15; gpcr) -> protirelin
Trpa1 (gating inhibitor; pIC50 4.2; ion channel) -> camphor
Trpa1 (gating inhibitor; pIC50 5.2; ion channel) -> gentamicin
Trpm4 (blocker; pIC50 6.1; ion channel); P2rx4 (agonist; pEC50 6; unclassified) -> adenosine triphosphate
Trpm4 (gating inhibitor; pIC50 5.6; ion channel) -> flufenamic acid
Trpm7 (blocker; pIC50 6.14; ion channel) -> fingolimod
Trpm8 (activator; pEC50 5.4; ion channel); Trpa1 (gating inhibitor; pIC50 4.2; ion channel) -> levomenthol
Trpv4 (activator; pEC50 5.6; ion channel) -> citric acid
Tyms (pIC50 7.7; enzyme) -> fluorouracil
